GO term: endoplasmic reticulum to Golgi vesicle-mediated transport
Species: Macaca mulatta
Database: Gene Ontology annotations
Description: The directed movement of substances from the endoplasmic reticulum (ER) to the Golgi, mediated by COP II vesicles. Small COP II coated vesicles form from the ER and then fuse directly with the cis-Golgi. Larger structures are transported along microtubules to the cis-Golgi.
Identifier: GO:0006888
Synonyms: anterograde (ER to Golgi) transport; anterograde transport, endoplasmic reticulum to Golgi; anterograde transport, ER to Golgi; anterograde vesicle-mediated transport, endoplasmic reticulum to Golgi; anterograde vesicle-mediated transport, ER to Golgi; endoplasmic reticulum to Golgi transport
Parent terms: is a intracellular transport; is a Golgi vesicle transport
Child terms with annotated genes: COPII-coated vesicle budding (28)
Aspect: biological process
Evidence codes: IBA biological aspect of ancestor; IEA electronic annotation

Genes annotated directly: involved in, IEA (46):
- A0A1D5RHB2
- ANK1 (ankyrin 1)
- CD81 (CD81 molecule)
- COPA (COPI coat complex subunit alpha)
- CREB3L2 (cAMP responsive element binding protein 3 like 2)
- CUL3 (cullin 3)
- ERGIC1 (endoplasmic reticulum-golgi intermediate compartment 1)
- ERGIC2 (ERGIC and golgi 2)
- ERGIC3 (ERGIC and golgi 3)
- GLTP (glycolipid transfer protein)
- GNPDA2 (glucosamine-6-phosphate deaminase 2)
- GOLT1A (golgi transport 1A)
- GOLT1B (golgi transport 1B)
- HYOU1 (hypoxia up-regulated 1)
- KLHL12 (kelch like family member 12)
- LOC114669717 (ras-related protein Rab-1B)
- MPPE1 (metallophosphoesterase 1)
- NRBP1 (nuclear receptor binding protein 1)
- PREB (prolactin regulatory element binding)
- RAB1A (RAB1A, member RAS oncogene family)
- RAB1B (RAB1B, member RAS oncogene family)
- RANGRF (RAN guanine nucleotide release factor)
- SAR1B (secretion associated Ras related GTPase 1B)
- SEC13 (SEC13 homolog, nuclear pore and COPII coat complex component)
- SEC23A (SEC23 homolog A, COPII coat complex component)
- SEC23B (SEC23 homolog B, COPII coat complex component)
- SEC23IP (SEC23 interacting protein)
- SEC24A (SEC24 homolog A, COPII coat complex component)
- SEC24B (SEC24 homolog B, COPII coat complex component)
- SEC24C (SEC24 homolog C, COPII coat complex component)
- SEC24D (SEC24 homolog D, COPII coat complex component)
- SEC31A (SEC31 homolog A, COPII coat complex component)
- SEC31B (SEC31 homolog B, COPII coat complex component)
- SPAST (spastin)
- STX17 (syntaxin 17)
- SURF4 (surfeit 4)
- TMED2 (transmembrane p24 trafficking protein 2)
- TMED7 (transmembrane p24 trafficking protein 7)
- TRAPPC11 (trafficking protein particle complex subunit 11)
- TRAPPC12 (trafficking protein particle complex subunit 12)
- TRAPPC2 (trafficking protein particle complex subunit 2)
- TRAPPC2L (trafficking protein particle complex subunit 2L)
- VAPA (VAMP associated protein A)
- YIPF6 (Yip1 domain family member 6)
- YIPF7 (Yip1 domain family member 7)
- YKT6 (YKT6 v-SNARE homolog)

Genes annotated directly: involved in, IBA (26):
A0A1D5QR40, A0A1D5RL51, A0A5F7ZGV6, A0A5F7ZN59, A0A5F7ZWJ1, ARCN1, COPB1, F6VJJ8, IER3IP1, LMAN1L, LMAN2, LMAN2L, LOC114677063, LOC706599, MIA2, RABGGTA, SCFD1, STEEP1, STX5, TICAM2, TRAPPC3, TRAPPC3L, TRAPPC5, TRAPPC6B, TRIP11,
USO1

Genes annotated directly: involved in, IBA; IEA (21):
- SEC22A (SEC22 homolog A, vesicle trafficking protein)
- TBC1D20 (TBC1 domain family member 20)
- TMED3 (transmembrane p24 trafficking protein 3)
- WHAMM (WASP homolog associated with actin, golgi membranes and microtubules)
- CNIH4 (cornichon family AMPA receptor auxiliary protein 4)
- SEC16A (SEC16 homolog A, endoplasmic reticulum export factor)
- SEC16B (SEC16 homolog B, endoplasmic reticulum export factor)
- YIF1B (Yip1 interacting factor homolog B, membrane trafficking protein)
- ACBD3 (acyl-CoA binding domain containing 3)
- MIA3 (MIA SH3 domain ER export factor 3)
- TMED10 (transmembrane p24 trafficking protein 10)
- LMAN1 (lectin, mannose binding 1)
- TMED5 (transmembrane p24 trafficking protein 5)
- TMED1 (transmembrane p24 trafficking protein 1)
- SEC22C (SEC22 homolog C, vesicle trafficking protein)
- TMED6 (transmembrane p24 trafficking protein 6)
- YIF1A (Yip1 interacting factor homolog A, membrane trafficking protein)
- TFG (trafficking from ER to golgi regulator)
- YIPF5 (Yip1 domain family member 5)
- COG3 (component of oligomeric golgi complex 3)
- ZW10 (zw10 kinetochore protein)

Genes annotated directly: involved in, IEA; IBA (8):
- TMED4 (transmembrane p24 trafficking protein 4)
- TRAPPC1 (trafficking protein particle complex subunit 1)
- BET1 (Bet1 golgi vesicular membrane trafficking protein)
- TRAPPC4 (trafficking protein particle complex subunit 4)
- SEC22B (SEC22 homolog B, vesicle trafficking protein)
- TEX261 (testis expressed 261)
- YIPF4 (Yip1 domain family member 4)
- TMED9 (transmembrane p24 trafficking protein 9)

Further genes annotated to more specific terms (8):
- PEF1 (penta-EF-hand domain containing 1)
- F7HKL3
- MAPK15 (mitogen-activated protein kinase 15)
- LRRK2 (leucine rich repeat kinase 2)
- CIDEB (cell death inducing DFFA like effector b)
- A0A5F8AUC0
- SAR1A (secretion associated Ras related GTPase 1A)
- VAPB (VAMP associated protein B and C)
